GO term: inositol phosphate biosynthetic process
Species: Canis lupus familiaris
Database: Gene Ontology annotations
Description: The chemical reactions and pathways resulting in the formation of an inositol phosphate, 1,2,3,4,5,6-cyclohexanehexol, with one or more phosphate groups attached.
Identifier: GO:0032958
Synonyms: inositol phosphate anabolism; inositol phosphate biosynthesis; inositol phosphate formation; inositol phosphate synthesis
Parent terms: is a inositol phosphate metabolic process; is a polyol biosynthetic process; is a organophosphate biosynthetic process
Aspect: biological process
Evidence codes: IBA biological aspect of ancestor; IEA electronic annotation

Genes annotated directly (3):
- IPPK (inositol-pentakisphosphate 2-kinase): involved in, IBA; IEA
- PPIP5K1 (diphosphoinositol pentakisphosphate kinase 1): involved in, IEA
- PPIP5K2 (diphosphoinositol pentakisphosphate kinase 2): involved in, IEA

Genes annotated directly: involved in, IEA; IBA (7):
IP6K1, ITPKC, IPMK, IP6K3, ITPKB, IP6K2, ITPKA
